Compound: PD236796
Species: Homo sapiens
Database: Probes & Drugs

Targets (8):
- NPSR1 (neuropeptide S receptor 1): biochemical pActivity 5.0
- LMNA (lamin A/C): biochemical pActivity 5.25
- KMT2A (lysine methyltransferase 2A): biochemical pActivity 4.65
- TGR: biochemical pActivity 5.55
- MAPT (microtubule associated protein tau): biochemical pActivity 5.0
- RORC (RAR related orphan receptor C): biochemical pActivity 5.15
- MEN1 (menin 1): biochemical pActivity 4.65
- MITF (melanocyte inducing transcription factor): cellular pActivity 4.82
